GO term: chemoattractant activity
Species: Drosophila melanogaster
Database: Gene Ontology annotations
Description: Providing the environmental signal that initiates the directed movement of a motile cell or organism towards a higher concentration of that signal.
Identifier: GO:0042056
Parent terms: is a receptor ligand activity
Aspect: molecular function
Evidence codes: IGI genetic interaction; IMP mutant phenotype

Genes annotated directly (2):
- bnl (branchless): enables, IMP PMID:12194851; IGI with btl (has input btl; part of fibroblast growth factor receptor signaling pathway; part of branching involved in open tracheal system development) PMID:8978613
- Pvf2 (PDGF- and VEGF-related factor 2): enables, IMP (has input Pvr) PMID:16651377
